Organism: Homo sapiens
Source: Harmonizome dataset Reactome Pathways 2014
Set type: pathway

Genes (33):
ALYREF CDC40 CLP1 CPSF1 CPSF2 CPSF3 CPSF7 CSTF1 CSTF2 CSTF3 DHX38 MAGOH NCBP1 NCBP2 NUDT21 PABPN1 PAPOLA PCF11 RBM8A RNPS1 SRRM1 SRSF1 SRSF11 SRSF2 SRSF3
SRSF4 SRSF5 SRSF6 SRSF7 SRSF9 U2AF1 U2AF2 UPF3B

Set: mRNA 3'-end processing
Any process involved in forming the mature 3' end of an mRNA molecule. (Gene Ontology, GO_0031124)
Link: http://www.reactome.org/PathwayBrowser/#/R-HSA-72187
